Organism: Homo sapiens
Source: Harmonizome dataset Pathway Commons Protein-Protein Interactions
Set type: interacting protein
Association: protein-protein associations from low-throughput or high-throughput protein-protein interaction data
Measurement: association by data aggregation

Genes (47):
- A2M (alpha-2-macroglobulin)
- ACTB (actin beta)
- ALPP (alkaline phosphatase, placental)
- APOD (apolipoprotein D)
- ARL8B (ARF like GTPase 8B)
- ASAH1 (N-acylsphingosine amidohydrolase 1)
- ATP5F1A (ATP synthase F1 subunit alpha)
- ATP5F1B (ATP synthase F1 subunit beta)
- ATP6V0D1 (ATPase H+ transporting V0 subunit d1)
- ATP6V1A (ATPase H+ transporting V1 subunit A)
- ATP6V1B2 (ATPase H+ transporting V1 subunit B2)
- AZU1 (azurocidin 1)
- CKMT1A (creatine kinase, mitochondrial 1A)
- CTSG (cathepsin G)
- CYP11A1 (cytochrome P450 family 11 subfamily A member 1)
- CYP19A1 (cytochrome P450 family 19 subfamily A member 1)
- DDOST (dolichyl-diphosphooligosaccharide--protein glycosyltransferase non-catalytic subunit)
- DLST (dihydrolipoamide S-succinyltransferase)
- EZR (ezrin)
- GAPDH (glyceraldehyde-3-phosphate dehydrogenase)
- GBA1 (glucosylceramidase beta 1)
- GLB1 (galactosidase beta 1)
- GRIK1 (glutamate ionotropic receptor kainate type subunit 1)
- GRIK2 (glutamate ionotropic receptor kainate type subunit 2)
- GRIK3 (glutamate ionotropic receptor kainate type subunit 3)
- GRIK4 (glutamate ionotropic receptor kainate type subunit 4)
- GRIK5 (glutamate ionotropic receptor kainate type subunit 5)
- GRIN1 (glutamate ionotropic receptor NMDA type subunit 1)
- GRIN2A (glutamate ionotropic receptor NMDA type subunit 2A)
- GRIN2B (glutamate ionotropic receptor NMDA type subunit 2B)
- GRIN2C (glutamate ionotropic receptor NMDA type subunit 2C)
- GRIN2D (glutamate ionotropic receptor NMDA type subunit 2D)
- GRIN3A (glutamate ionotropic receptor NMDA type subunit 3A)
- GUSB (glucuronidase beta)
- HSPA5 (heat shock protein family A (Hsp70) member 5)
- HSPD1 (heat shock protein family D (Hsp60) member 1)
- HTT (huntingtin)
- MAOA (monoamine oxidase A)
- MPO (myeloperoxidase)
- NHERF1 (NHERF family PDZ scaffold protein 1)
- PRTN3 (proteinase 3)
- SCARB2 (scavenger receptor class B member 2)
- SLC25A5 (solute carrier family 25 member 5)
- SLC25A6 (solute carrier family 25 member 6)
- STS (steroid sulfatase)
- TPP1 (tripeptidyl peptidase 1)
- VDAC1 (voltage dependent anion channel 1)

Gene list: CAPN6
calpain 6. Calpains are ubiquitous, well-conserved family of calcium-dependent, cysteine proteases. The calpain proteins are heterodimers consisting of an invariant small subunit and variable large subunits. The large subunit possesses a cysteine protease domain, and both subunits possess calcium-binding domains. Calpains have been implicated in neurodegenerative processes, as their activation can be triggered by calcium influx and oxidative stress. The protein encoded by this gene is highly expressed in the placenta. Its C-terminal region lacks any homology to the calmodulin-like domain of other calpains. The protein lacks critical active site residues and thus is suggested to be proteolytically inactive. The protein may play a role in tumor formation by inhibiting apoptosis and promoting angiogenesis. [provided by RefSeq, Nov 2009] (NCBI Entrez Gene Database, 827)
Link: http://www.ncbi.nlm.nih.gov/gene/827
